rays missing
Caenorhabditis elegans, WormBase phenotype annotations

Any of the finger-like sensory sensilla that project from the tail and embed in the male fan are absent.

Identifier: WBPhenotype:0001509
Synonyms: ray loss
Parent terms: is a male tail sensory ray development variant; is a male ray morphology variant; is a cell number decreased

Genes whose perturbation gives this phenotype (41):
- rnt-1 (Runt-related transcription factor rnt-1): (allele) WBPaper00026860; (allele) WB:WBVar00143855; (RNAi) WBPaper00026868
- egl-20 (Protein Wnt): (allele) WBPaper00003428
- zyg-11 (Early embryogenesis protein zyg-11): (RNAi) WBPaper00029394
- bar-1 (Beta-catenin/armadillo-related protein 1): (allele) WBPaper00003428
- lit-1 (Serine/threonine kinase NLK): (RNAi) WBPaper00040190
- mab-17: (allele) WB:WBVar00144607
- ykt-6 (synaptobrevin family protein): (RNAi) WBPaper00034768
- mdt-6 (Mediator of RNA polymerase II transcription subunit 6): (RNAi) WBPaper00004853
- ceh-48 (One cut domain family member): (allele) WBPaper00050231
- gon-15: (allele) WBPaper00006440
- ptp-3 (Tyrosine-protein phosphatase Lar-like;protein-tyrosine-phosphatase): (allele) WBPaper00006110
- sys-1 (Beta-catenin homolog sys-1): (RNAi) WBPaper00040190
- tbc-6 (Growth hormone-regulated TBC protein 6): (RNAi) WBPaper00029394
- hda-1 (Histone deacetylase 1): (RNAi) WBPaper00029394
- sma-4 (Dwarfin sma-4;MH2 domain-containing protein): (allele) WBPaper00001328
- mig-15 (Serine/threonine-protein kinase mig-15): (allele) WBPaper00006110
- tbx-2 (T-box protein 2): (allele) WB:WBVar00000586
- pop-1 (Protein pop-1): (RNAi) WBPaper00040190
- C04A2.16 (ncRNA): (RNAi) WBPaper00029394
- tlp-1 (Zinc finger protein tlp-1): (allele) WBPaper00005188
- ztf-31 (C2H2-type domain-containing protein): (allele) WBPaper00050231
- nob-1 (Homeobox protein nob-1): (allele) WB:WBVar00054617
- cye-1 (G1/S-specific cyclin-E): (allele) WBPaper00004382
- T23G4.128: (allele) WBPaper00005188
- trd-1 (Tetratricopeptide repeat-containing protein trd-1): (RNAi) WBPaper00046112
- oac-48 (Acyl_transf_3 domain-containing protein): (allele) WBPaper00005188
- lin-32 (Protein lin-32): (allele) WBPaper00004492; (allele) WB:WBVar00144400; (allele) WB:WBVar00250439; 2 more
- lin-9 (Protein lin-9): (allele) WBPaper00004314
- gon-16: (allele) WBPaper00006440
- lin-53 (putative histone-binding protein lin-53): (RNAi) WBPaper00029394
- hda-2 (Putative histone deacetylase 2): (RNAi) WBPaper00029394
- egl-27 (Egg-laying defective protein 27;GATA-type domain-containing protein): (RNAi) WBPaper00029394
- gos-28 (Golgi SNAP receptor complex member 1): (allele) WBPaper00034768
- rba-1 (putative histone-binding protein rba-1): (RNAi) WBPaper00029394
- pal-1 (Homeobox protein pal-1): (allele) WBPaper00003428; (allele) WBPaper00004312
- unc-62 (Homeobox protein unc-62): (allele) WB:WBVar00143365
- mab-5 (Homeobox protein mab-5): (allele) WBPaper00004312
- nhr-25 (Nuclear hormone receptor family member nhr-25): (RNAi) WBPaper00035069
- aspm-1 (Calponin-homology (CH) domain-containing protein): (RNAi) WBPaper00031929
- qid-6: (allele) WBPaper00006110
- mab-25: (allele) WB:WBVar00000569
